Organism: Homo sapiens
Source: Enrichr library Enrichr Users Contributed Lists 2020
Set type: gene lists contributed by users
Resource: https://maayanlab.cloud/Enrichr

Genes (244):
BDH2, RABEPK, NUDT5, MYL12A, ANO3, BBS9, CCDC91, NLGN4Y, PIPOX, CRADD, MOCS2, EIF2AK2, SCN3B, CD44, SNAPIN, APOL1, LRRC20, MX1, CKMT1B, TPD52L1, SERPINB1, LRRC4, PBLD, ZSCAN18, SRP54,
RECQL, RRAS, LUM, FASTKD5, RPL11, S100A1, SRSF9, NUDT12, XRCC6, S100A10, HSPB6, OLFM3, GM2A, PML, CNDP1, SPACDR, SH3BGRL2, UBR7, BBS7, FAHD2B, SRP14, COX20, KRT9, CACNB2, DIAPH1,
XAB2, CYCS, USP39, SPTLC1, GGTLC3, GGT1, PIGT, NUP35, PTPMT1, AKAP1, FNDC3A, UBAC2, SLC38A1, JAM2, GDAP2, PRPS1, STARD7, CCDC43, MZT2A, LYRM4, MYL12B, USP30, FBLN1, EPM2A, SLC41A3,
MAP2K5, ACBD7, LRP4, GSTM3, MZT2B, CELF4, PEX11B, STAT2, SPATA20, TMEM205, RPS6KB1, RPEL1, COQ10B, ITGB2, JMJD7, C1S, PHKG1, GGT2P, TAPBP, PMP2, STEAP2, MYADM, RIMS4, SIAE, BST1,
NOTCH3, HEBP2, UGDH, TXLNA, HSPB8, APOB, DNAJC19, SOD3, STYK1, GYG1, CYP7B1, EEF1B2, TP53I11, GGTLC1, PC, ACAA1, SUPT16H, C2CD4C, MAP3K7, CDK5RAP3, CD38, LGALS3, ANKRD24, KBTBD3, MOXD1,
GGT3P, JAK1, BGN, APOL2, ATP13A2, SRPRB, MAGED2, SERPINF2, DUT, SHMT1, WIPF1, TTBK2, KCNJ4, NUDT11, EPHX4, EDIL3, PRELP, CD2BP2, DRAP1, IFIT1, KIAA1217, PTP4A2, LRFN5, PON2, SERPINA1,
GPC5, UBE2E2, ITGB4, TATDN3, LMCD1, BCL2L2, DERA, DHRS11, RNF7, METTL13, MPZL1, RAF1, TUFM, POLR2I, NINJ2, CA5B, ZNF428, TSPAN15, FTL, PTRHD1, CELF6, TRAF6, NLGN4X, RPE, KRT1,
SCIN, ITPK1, GGH, SWAP70, A2M, SCN2A, KCTD21, CES1, KCNH1, GGTLC2, TMT1A, CGNL1, NT5DC1, CKMT1A, P2RX7, NUP50, DCP1A, TRIP6, EMILIN1, FAHD2A, MX2, IFIT1B, ARGLU1, SLC25A24, MRPL19,
HIF1AN, HTATIP2, SCN4B, CNN1, PNMA1, TLE3, FBXO7, GUF1, DOCK5, NUDT10, CHDH, SYNGR1, SLC25A42, MT3, RBM12B, CES1P1, XRCC5, RGN, TBR1, LMAN1, TMCO1, NADSYN1, RPS6KA3, GSKIP, CD59,
AASDHPPT, PPP2CB, DGKA, CAND2, CFB, EIF3J, CDH20, OGN, RPA2, RRP9, CHUK, LDB3, LGALS8, TYK2, PARP4, WAC, CD151, BRD3, C2CD2

Gene set: primate specific proteins
